regulation of presynapse assembly
Danio rerio, Gene Ontology annotations

Any process that modulates the frequency, rate or extent of presynapse assembly.

Identifier: GO:1905606
Synonyms: regulation of presynapse biogenesis; regulation of presynaptic terminal assembly
Parent terms: is a regulation of synapse assembly; is a regulation of presynapse organization
Regulates: regulates presynapse assembly
Aspect: biological process
Evidence codes: IBA biological aspect of ancestor

Genes annotated directly (2):
- lrrc4ba (leucine rich repeat containing 4Ba): involved in, IBA
- lrrc4bb (leucine rich repeat containing 4Bb): involved in, IBA
